Organism: Danio rerio
Source: Alliance of Genome Resources disease annotations
Evidence codes: IEA electronic annotation; TAS traceable author statement

Associated genes (25):
- baz1b (bromodomain adjacent to zinc finger domain, 1B): implicated, TAS (qm1) PMID:41043553 | implicated via orthology, IEA based on Baz1b (Mmu)
- bud23 (BUD23 rRNA methyltransferase and ribosome maturation factor): implicated via orthology, IEA based on BUD23 (Hsa)
- clip2 (CAP-GLY domain containing linker protein 2): implicated via orthology, IEA based on Clip2 (Mmu)
- dlg4b (discs large MAGUK scaffold protein 4b): implicated via orthology, IEA based on Dlg4 (Mmu)
- dnajc30b (DnaJ heat shock protein family (Hsp40) member C30b): implicated via orthology, IEA based on DNAJC30 (Hsa)
- eif4h (eukaryotic translation initiation factor 4h): implicated via orthology, IEA based on EIF4H (Hsa), Eif4h (Mmu)
- elna (elastin a): marker via orthology, IEA based on ELN (Hsa)
- elnb (elastin b): marker via orthology, IEA based on ELN (Hsa)
- fkbp6 (FKBP prolyl isomerase 6): implicated via orthology, IEA based on FKBP6 (Hsa)
- fzd3a (frizzled class receptor 3a): implicated via orthology, IEA based on FZD3 (Hsa)
- fzd3b (frizzled class receptor 3b): implicated via orthology, IEA based on FZD3 (Hsa)
- fzd9a (frizzled class receptor 9a): implicated via orthology, IEA based on Fzd9 (Mmu)
- fzd9b (frizzled class receptor 9b): implicated, TAS (qm5) PMID:41043553 | implicated via orthology, IEA based on Fzd9 (Mmu)
- gtf2ird1 (GTF2I repeat domain containing 1): implicated via orthology, IEA based on Gtf2ird1 (Mmu)
- limk1a (LIM domain kinase 1a): implicated via orthology, IEA based on LIMK1 (Dme), Limk1 (Mmu)
- limk1b (LIM domain kinase 1b): implicated via orthology, IEA based on Limk1 (Mmu)
- limk2 (LIM domain kinase 2): implicated via orthology, IEA based on LIMK1 (Dme)
- loxa (lysyl oxidase a): implicated via orthology, IEA based on Lox (Mmu)
- ncf1 (neutrophil cytosolic factor 1): implicated via orthology, IEA based on NCF1 (Hsa)
- nop2 (NOP2 nucleolar protein homolog (yeast)): implicated via orthology, IEA based on nsun-1 (Cel)
- nsun5 (NOP2/Sun RNA methyltransferase 5): implicated via orthology, IEA based on nsun-5 (Cel)
- rcc1l (RCC1 like): implicated via orthology, IEA based on RCC1L (Hsa)
- rfc2 (replication factor C (activator 1) 2): implicated, TAS (ck179a) PMID:39368701
- rfc5 (replication factor C (activator 1) 5): implicated, TAS (ck171a) PMID:39368701
- src (SRC proto-oncogene, non-receptor tyrosine kinase): implicated via orthology, IEA based on Src (Mmu)

Disease: Williams-Beuren syndrome
A syndrome that is characterized by mild to moderate intellectual disability, a broad forehead, a short nose with a broad tip, full cheeks, and a wide mouth with full lips and difficulty with visual-spatial tasks and has material basis in hemizygous deletion of 1.5 to 1.8 Mb on chromosome 7q11.23.
Identifier: DOID:1928
Synonyms: Beuren syndrome; chromosome 7q11.23 deletion syndrome; chromosome 7q11.23 deletion syndrome, 1.5- to 1.8-MB; Fanconi Schlesinger syndrome; hypercalcemia-supravalvar aortic stenoses; hypercalcemia supravalvar aortic stenosis
Parent terms: is a autosomal dominant disease; is a chromosomal deletion syndrome; is a intellectual disability; is a supravalvular aortic stenosis
